Organism: Homo sapiens
Source: Enrichr library BioPlanet 2019
Set type: genes taking part in a curated pathway
Resource: https://tripod.nih.gov/bioplanet/

Genes (17):
C1QA, C1QB, C1QC, C1S, C2, C3, C4A, C4B, C4B_2, C5, C6, C7, C8A, C8B, C9, CD55, MASP1

Gene list: Complement activation, classical pathway
